MP:0002499 chronic inflammation
Mus musculus, Enrichr library MGI Mammalian Phenotype 2017

Set type: genes associated with a phenotype

Genes (21):
Ccr7 Fen1 Gstz1 Hmox1 Il10 Jak3 Krt8 Lat Lipa Mmp8 Nfkbia Nlrp3 Pip4k2c Plau Plaur Plcg2 Ppm1d Ptges Ptpn6 Rabgef1 Uox
